GO term: alpha-1,3-mannosyltransferase activity
Species: Mus musculus
Database: Gene Ontology annotations
Description: Catalysis of the transfer of a mannose residue to an oligosaccharide, forming an alpha-(1->3) linkage.
Identifier: GO:0000033
Parent terms: is a mannosyltransferase activity
Child terms with annotated genes: GDP-Man:Man(1)GlcNAc(2)-PP-Dol alpha-1,3-mannosyltransferase activity (1); dol-P-Man:Man(5)GlcNAc(2)-PP-Dol alpha-1,3-mannosyltransferase activity (1)
Aspect: molecular function
Evidence codes: IBA biological aspect of ancestor; IEA electronic annotation; ISO sequence orthology

Genes annotated directly (1):
- Alg2 (ALG2 alpha-1,3/1,6-mannosyltransferase): enables, IBA; IEA; ISO

Further genes annotated to more specific terms (1):
- Alg3 (ALG3 alpha-1,3- mannosyltransferase)
